Organism: Saccharomyces cerevisiae S288C
Source: Saccharomyces Genome Database phenotype annotations

Genes whose perturbation gives this phenotype (11):
- AIF1 (Aif1p): overexpression, classical genetics, massive apoptotic cell death (including chromatin condensation and DNA fragmentation) induced by hyd PMID:15381687
- ATP2 (F1F0 ATP synthase subunit beta): null, classical genetics, decreased viability after incubation with H2O2 for 200 min, with features consistent with apoptosis PMID:17822411
- FSH3 (putative serine hydrolase): overexpression, classical genetics, increased apoptotic hallmarks after hydrogen peroxide treatment relative to wt including ROS accumul PMID:30776074
- MCA1 (Ca(2+)-dependent cysteine protease MCA1): overexpression, classical genetics PMID:11983181
- MCD1 (kleisin alpha): overexpression, classical genetics, enhancement of hydrogen peroxide induced apoptosis PMID:18321989
- NMA111 (Nma111p): overexpression, classical genetics PMID:14657274
- NUC1 (ribonuclease): overexpression, classical genetics PMID:17244531; null, classical genetics, enhanced sensitivity to hydrogen peroxide-induced cell death in the presence of glucose, but not gly PMID:37616576
- POR1 (porin POR1): null, classical genetics, decreased viability after incubation with H2O2 for 200 min, with features consistent with apoptosis PMID:17822411
- RHO5 (Rho family GTPase RHO5): activation, classical genetics, increase in ROS levels relative to wt, and in both nuclear (DAPI) and DNA (TUNEL) fragmentation afte PMID:18216266
- SDD2 (Sdd2p): overexpression, classical genetics PMID:19469552
- YPK9 (putative acid anhydride hydrolase): null, classical genetics, induces early apoptosis after oxidative stress due to H2O2 treatment, based on a reduction in mitoch PMID:34524607

Phenotype: apoptosis: increased (hydrogen peroxide)
Parent terms: is a apoptosis: increased
